Compound: PHOXIM
Species: Homo sapiens
Database: DSigDB
Evidence: PubChem bioassay activity

Targets (2):
- ESR1 (estrogen receptor 1): Potency 18.8336 uM; Potency 76.9588 uM
- AHR (aryl hydrocarbon receptor): Potency 10.5909 uM; AhR Potency (uM) 11.296 uM; AhR Potency (uM) 15.5454 uM; Potency 21.6899 uM
